microRNA set: long-chain fatty acid metabolic process (GO:0001676)
Species: Mus musculus
Database: miEAA, GO Annotations indirect mature

microRNAs (53):
mmu-miR-340-5p, mmu-miR-466n-5p, mmu-miR-216b-5p, mmu-miR-3097-3p, mmu-miR-665-3p, mmu-miR-298-5p, mmu-miR-804, mmu-miR-3089-5p, mmu-miR-501-5p, mmu-miR-339-5p, mmu-miR-466f, mmu-miR-453, mmu-miR-466l-5p, mmu-miR-26a-5p, mmu-miR-466h-5p, mmu-miR-509-5p, mmu-miR-24-3p, mmu-miR-5098, mmu-miR-224-5p, mmu-miR-1966-5p, mmu-miR-362-5p, mmu-miR-3066-5p, mmu-miR-674-5p, mmu-miR-181a-5p, mmu-miR-1897-5p,
mmu-miR-3063-3p, mmu-miR-709, mmu-miR-1195, mmu-miR-466b-3p, mmu-miR-717, mmu-miR-876-5p, mmu-miR-1896, mmu-miR-466k, mmu-miR-376c-3p, mmu-miR-669m-5p, mmu-miR-466d-5p, mmu-miR-10a-5p, mmu-miR-466l-3p, mmu-miR-466j, mmu-miR-706, mmu-miR-3473d, mmu-miR-3082-5p, mmu-miR-466p-3p, mmu-miR-466m-5p, mmu-miR-466c-3p, mmu-miR-7b-5p, mmu-miR-210-3p, mmu-miR-129-5p, mmu-miR-466i-5p, mmu-miR-1943-5p,
mmu-miR-10b-5p, mmu-miR-1199-5p, mmu-miR-15a-5p
